# Cytotrophoblast, Endometrium

Organism: Homo sapiens
Source: CellMarker 2.0
Tissue: Endometrium
Condition: normal

Marker genes (1):
- CEACAM1 (CEA cell adhesion molecule 1): experiment (PMID 10751340)

Cell Ontology: CL:0000351
Papers: The adhesion molecule CEACAM1 (CD66a, C-CAM, BGP) is specifically expressed by the extravillous intermediate trophoblast. The American journal of pathology 2000 (PMID 10751340)
